Organism: Homo sapiens
Source: DSigDB
Evidence: ChEMBL activity

Targets (9):
- EHMT2 (euchromatic histone lysine methyltransferase 2): Potency 16833.6 nM
- MAPT (microtubule associated protein tau): Potency 15848.9 nM; Potency 14125.4 nM; Potency 17782.8 nM
- NFKB1 (nuclear factor kappa B subunit 1): Potency 11220.2 nM
- HSD17B10 (hydroxysteroid 17-beta dehydrogenase 10): Potency 19952.6 nM; Potency 25118.9 nM
- TP53 (tumor protein p53): Potency 5011.9 nM; Potency 12589.3 nM
- ALOX15B (arachidonate 15-lipoxygenase type B): Potency 12589.3 nM
- THPO (thrombopoietin): Potency 1995.3 nM
- CYP1A2 (cytochrome P450 family 1 subfamily A member 2): AC50 10000.0 nM
- CYP2C19 (cytochrome P450 family 2 subfamily C member 19): AC50 10000.0 nM; Potency 10000.0 nM

Compound: chelerythrine
